Organism: Homo sapiens
Source: miEAA, NPInter mature

microRNAs (1):
- hsa-miR-506-3p

microRNA set: DQ786243
